# Pregnancy Ectopic

Organism: Homo sapiens
Source: miEAA, MNDR precursor

microRNAs (12):
- hsa-mir-1184-1
- hsa-mir-124-2
- hsa-mir-124-3
- hsa-mir-151a
- hsa-mir-1972-1
- hsa-mir-203a
- hsa-mir-371a
- hsa-mir-451a
- hsa-mir-486-1
- hsa-mir-509-1
- hsa-mir-663a
- hsa-mir-664a
